Organism: Danio rerio
Source: Alliance of Genome Resources disease annotations
Evidence codes: IEA electronic annotation

Associated genes (2):
- rgs9bp (regulator of G protein signaling 9 binding protein): implicated via orthology, IEA based on RGS9BP (Hsa)
- si:ch73-167i17.6 (si:ch73-167i17.6): implicated via orthology, IEA based on RGS9BP (Hsa)

Disease: bradyopsia 2
A braydopsia that has material basis in homozygous mutation in the RGS9BP gene on chromosome 19q13.
Identifier: DOID:0070364
Synonyms: PERRS2; prolonged electroretinal response suppression-2; RGS9BP-RELATED DISORDERS
Parent terms: is a bradyopsia
